Organism: Mus musculus (genes given as human orthologs)
Source: Harmonizome dataset Allen Brain Atlas Adult Mouse Brain Tissue Gene Expression Profiles
Set type: tissue
Association: gene-tissue associations by differential expression of gene across tissues
Measurement: gene expression by in situ hybridization

High expression (80):
- ANKEF1 (ankyrin repeat and EF-hand domain containing 1)
- SLC35A4 (solute carrier family 35 member A4)
- HIPK4 (homeodomain interacting protein kinase 4)
- AMBP (alpha-1-microglobulin/bikunin precursor)
- ZNF777 (zinc finger protein 777)
- RTN1 (reticulon 1)
- FIGLA (folliculogenesis specific bHLH transcription factor)
- SLC6A19 (solute carrier family 6 member 19)
- PRPF39 (pre-mRNA processing factor 39)
- CASP3 (caspase 3)
- BRPF3 (bromodomain and PHD finger containing 3)
- ZNF469 (zinc finger protein 469)
- TAFA2 (TAFA chemokine like family member 2)
- OR52B2 (olfactory receptor family 52 subfamily B member 2)
- ZNF286A (zinc finger protein 286A)
- SAMD4B (sterile alpha motif domain containing 4B)
- LRRC66 (leucine rich repeat containing 66)
- CLEC10A (C-type lectin domain containing 10A)
- PIK3AP1 (phosphoinositide-3-kinase adaptor protein 1)
- ZNF697 (zinc finger protein 697)
- PODNL1 (podocan like 1)
- ARHGEF28 (Rho guanine nucleotide exchange factor 28)
- NPM2 (nucleophosmin/nucleoplasmin 2)
- CEP95 (centrosomal protein 95)
- ZBTB39 (zinc finger and BTB domain containing 39)
- TMEM247 (transmembrane protein 247)
- CCDC57 (coiled-coil domain containing 57)
- TRIM60 (tripartite motif containing 60)
- LYZL1 (lysozyme like 1)
- PPFIBP1 (PPFIB scaffold protein 1)
- FGF4 (fibroblast growth factor 4)
- MED10 (mediator complex subunit 10)
- SIRPB1 (signal regulatory protein beta 1)
- NMT2 (N-myristoyltransferase 2)
- RASA2 (RAS p21 protein activator 2)
- ABCG8 (ATP binding cassette subfamily G member 8)
- SLC9B1 (solute carrier family 9 member B1)
- GNB4 (G protein subunit beta 4)
- MTA1 (metastasis associated 1)
- ANGPTL4 (angiopoietin like 4)
- PSRC1 (proline and serine rich coiled-coil 1)
- PIBF1 (progesterone immunomodulatory binding factor 1)
- RAC1 (Rac family small GTPase 1)
- ECD (ecdysoneless cell cycle regulator)
- PCIF1 (phosphorylated CTD interacting factor 1)
- IRF2BP1 (interferon regulatory factor 2 binding protein 1)
- ACVR2B (activin A receptor type 2B)
- ETFBKMT (electron transfer flavoprotein subunit beta lysine methyltransferase)
- STXBP5 (syntaxin binding protein 5)
- HSPA1L (heat shock protein family A (Hsp70) member 1 like)
- C9orf43 (chromosome 9 open reading frame 43)
- ELP6 (elongator acetyltransferase complex subunit 6)
- TPPP2 (tubulin polymerization promoting protein family member 2)
- FILIP1 (filamin A interacting protein 1)
- PLXND1 (plexin D1)
- RAB23 (RAB23, member RAS oncogene family)
- RAB44 (RAB44, member RAS oncogene family)
- CD19 (CD19 molecule)
- MYOG (myogenin)
- ACVR2A (activin A receptor type 2A)
- CCN3 (cellular communication network factor 3)
- GNG4 (G protein subunit gamma 4)
- MALSU1 (mitochondrial assembly of ribosomal large subunit 1)
- CCDC148 (coiled-coil domain containing 148)
- MXD4 (MAX dimerization protein 4)
- DNAJC10 (DnaJ heat shock protein family (Hsp40) member C10)
- PHYHIPL (phytanoyl-CoA 2-hydroxylase interacting protein like)
- SNX18 (sorting nexin 18)
- TFDP1 (transcription factor Dp-1)
- VSTM2B (V-set and transmembrane domain containing 2B)
- PSMB5 (proteasome 20S subunit beta 5)
- GZMA (granzyme A)
- ENDOU (endonuclease, poly(U) specific)
- DPP4 (dipeptidyl peptidase 4)
- MAST3 (microtubule associated serine/threonine kinase 3)
- KIF2A (kinesin family member 2A)
- IGFBP1 (insulin like growth factor binding protein 1)
- TFEC (transcription factor EC)
- HACE1 (HECT domain and ankyrin repeat containing E3 ubiquitin protein ligase 1)
- IL1RN (interleukin 1 receptor antagonist)

Low expression (486):
HYAL4, ILDR1, HAL, ELF4, GRAP, DSG3, SMC1B, HMX1, CST11, ADAM29, MS4A8, TMPRSS11A, TAOK2, VMO1, EBF2, PGPEP1L, CABYR, GALM, MAP3K10, EVA1B, OR7C2, DDIAS, VSIG10L, TEX26, FBXL13,
ATP7B, MED8, NEURL2, SPINT4, KCTD5, IGSF5, GPHA2, OR9A2, LY6D, SPAG4, SLC9B2, BPIFC, LIPM, EPCIP, NXPE2, MITD1, CCDC61, NKAIN3, MR1, IRAG1, SLC11A2, USP25, OR51E1, RFTN2, HK2,
PRSS41, ARHGEF40, CLDND2, RNF213, DTL, GSDMD, ABCA13, BTC, OR52H1, NRXN1, MAGEE2, ADAM30, OR10J5, HCCS, NKG7, SLC6A18, COP1, DNAJC3, ARHGAP28, BTN2A2, UBE2L6, DMP1, TXLNG, GBX2, SLCO1B3,
GRIN2D, MAGEH1, OR51S1, C1S, ZNF566, DENND4B, TAS2R1, ADCY7, CCDC34, EDNRA, LY6G6D, APLN, OR6N1, CSRP2, EYA4, RXFP2, ITGA8, HGD, OR4C3, TXNIP, PARP4, AXDND1, GJD4, PTGER1, PILRA,
PLG, VPS51, ANXA1, FCGRT, AGMO, OR4D5, P2RX6, RIPPLY2, NAA30, CAPRIN2, CDH3, NAT8, SNORC, USH2A, AVP, WFDC9, MYL2, CEP162, LPXN, GYS2, HIGD1A, SUSD1, IL1R1, PLEKHA8, TMTC4,
CSF1, PLOD1, ELMOD3, KAT2B, TMEM126B, STARD9, SPAST, PARD6G, TAS2R4, POLE, ASB1, IMMP2L, PATL2, TEX11, MROH9, LAD1, POPDC2, ZNF35, IFT70B, PPARD, LRRIQ4, PYGL, ZNF605, ADGRF1, SCARF1,
NIPAL4, CCR4, PCNX3, HSD11B1, PPP1R3A, ANGPT4, BLOC1S4, SLAMF1, SYDE1, RGS13, NENF, SLC28A3, TVP23A, S1PR3, LPAR5, HJV, EVPL, SAA2-SAA4, FAM221A, HPN, XPNPEP2, NEDD9, C14orf39, PIWIL4, ADH4,
AGTR2, POC1B, TSPO2, SPR, GGACT, ANKRD65, CUBN, CA9, CTRL, ATP13A4, SERPIND1, PYROXD2, PRKRA, ARL9, CFL2, MICB, PDILT, IL10RA, IL7, CDH19, MYH7, NRN1L, OR3A3, ZNF689, SLC18A1,
CYSRT1, COL15A1, A1BG, PCDH9, ODF4, OR51I1, RSAD2, ACBD3, MKI67, ATP5MC1, KISS1R, ISCA2, PDCD1LG2, IL13RA2, ALOX15, MAD1L1, CDNF, ACTN2, CD151, DIAPH3, PGM1, RYR3, CCDC38, ZNF658, KRT14,
STC2, CEACAM1, MSTO1, IL33R, CHPF, RPUSD4, KIF15, WNT4, ERICH6B, LHX1, LRRC10, PALS2, EFEMP2, MZT1, NKRF, SYNDIG1, ATP1B4, PTCHD3, GP9, HCRTR1, DPY19L4, BAZ2B, FOXD4, HECA, CRBN,
SLA2, METTL21C, EN2, SHD, MBNL1, MUSTN1, PRRG4, SLC26A1, ECI2, GJB6, NHEJ1, DDX31, PGM3, QRSL1, SPO11, OSBPL1A, GRAMD2B, ADGRE5, OR6S1, HSPA13, COL4A5, CHST3, PIDD1, TIMM8A, STK33,
C1QB, IGSF23, DLEC1, C19orf18, NCR1, CPT1A, GPR63, BLOC1S5, NT5C1B, P2RX3, C4orf51, CENPP, GEMIN7, COMMD8, CREBL2, SPRR3, ITIH2, ISG20, GJB3, INSL6, LDLR, CSHL1, GRHPR, HORMAD1, OR6F1,
TUBB1, SDSL, SGCG, C11orf65, GDPD3, NLRC3, TTC36, TNFRSF14, GLDN, TEAD1, LYPD4, CHRNA9, CECR2, NLRP12, C21orf91, GTPBP10, GBP2, FANCC, ARHGAP12, GMNC, ZBTB49, PLEKHS1, CLCA4, SLC15A5, RNF111,
CD93, NKAIN4, SLC25A13, VSIG8, C2CD2, KRT8, CES4A, CCL17, MSR1, XKR9, LRCOL1, NR1H3, CWF19L2, S100A6, CRYGN, HIGD1C, NUP37, IZUMO1, GIP, CLPSL2, DNAAF19, GBE1, ZNRF4, SKIDA1, CD3G,
SLC35E4, MTM1, FBXW10, CCDC13, CALCB, ABCA7, FBXO40, FNTA, KCNE3, UBXN7, SMIM5, OR52I2, HOXD10, TCF21, CCL28, AGXT2, TAGLN2, NIM1K, IFT70A, GPR87, C16orf90, PCDHB16, NRBP1, TACR2, TEKT1,
SYCP1, OR13D1, PRORP, ANKRD24, CHRNA1, AGBL1, TC2N, CLEC14A, LRRC72, CLDN7, CAPN2, AGR2, FAN1, SCO1, BANF2, LTBP3, MOS, ZSCAN10, CCR2, UCK1, HYKK, GPT2, IFT43, APEH, PRKAA1,
MAP3K21, UBXN10, DDX47, SNTB1, RAVER1, APOA5, CARD19, ZNF449, CCDC158, AIF1, NUDT17, B3GALT5, LY6G5B, OR52B4, SPTSSA, ETFA, ALDH5A1, FBXO5, CENPU, WNT3A, TTK, SLC6A16, GUCA2A, SORD, PEPD,
ADAP2, ANKRD44, NRF1, SYCE2, RHBDD3, SMC6, ICE2, PRPF4, ITGAX, HDAC8, ZIC5, IQSEC1, GNA13, ZNF726, CEP164, SMC1A, KAZALD1, TDRD1, HPX, SHBG, OR51A7, RHOD, EEF2KMT, COL13A1, NOL7,
PGF, CST8, PROM2, SLC10A4, DNAI7, AP1S2, ALOXE3, ZNF296, SLC22A13, VPS18, ZFP30, B3GNT5, ADAMTS3, LETMD1, LCA5L, HVCN1, CCL24, TMEM190, KCNQ4, FOXR1, OXT, FNBP1, PLIN5, ADAMTS6, GPATCH2,
CAST, MCM3, PIGT, SLC8B1, OSBPL7, TMC7, MYL9, SUV39H2, FBXW8, SLC46A2, AXIN1

Set: lateral pallium
Subdivision of pallium that is located laterally. (Uber Anatomy Ontology, UBERON_0014741)
